GOMF_MORPHOGEN_ACTIVITY
Homo sapiens, MSigDB 2026.2.Hs, GO molecular function

morphogen activity

Exact source: GO:0016015

Members (10):
- CER1 (cerberus 1, DAN family BMP antagonist)
- DAND5 (DAN domain BMP antagonist family member 5)
- DHH (desert hedgehog signaling molecule)
- GREM1 (gremlin 1, DAN family BMP antagonist)
- IHH (Indian hedgehog signaling molecule)
- MICOS10-NBL1 (MICOS10-NBL1 readthrough)
- NBL1 (NBL1, DAN family BMP antagonist)
- NODAL (nodal growth differentiation factor)
- SHH (sonic hedgehog signaling molecule)
- WNT1 (Wnt family member 1)
